Organism: Homo sapiens
Source: miEAA, NPInter mature

microRNAs (1):
hsa-miR-218-5p

microRNA set: circEIF4G2
